# dilated cardiomyopathy

Organism: Danio rerio
Source: Alliance of Genome Resources disease annotations
Evidence codes: IEA electronic annotation; TAS traceable author statement

An intrinsic cardiomyopathy that is characterized by an an enlarged heart and damage to the myocardium causing the heart to pump blood inefficiently.

Associated genes (309):
- abcc9: implicated via orthology, IEA based on ABCC9 (Hsa)
- ace: implicated via orthology, IEA based on ACE (Hsa)
- actc1a: implicated via orthology, IEA based on ACTC1 (Hsa)
- actc1b: implicated via orthology, IEA based on ACTC1 (Hsa)
- actc2: implicated via orthology, IEA based on ACTC1 (Hsa)
- adrb1: implicated via orthology, IEA based on Adrb1 (Rno)
- adrb2a: implicated via orthology, IEA based on Adrb2 (Rno)
- adrb2b (adrenoceptor beta 2, surface b): implicated via orthology, IEA based on Adrb2 (Rno)
- agt: implicated via orthology, IEA based on AGT (Hsa) | marker via orthology, IEA based on Agt (Rno)
- agtr1b: implicated via orthology, IEA based on Agtr1a (Rno)
- agtr2: marker via orthology, IEA based on AGTR2 (Hsa), Agtr2 (Rno)
- ankrd1a: implicated via orthology, IEA based on ANKRD1 (Hsa)
- ankrd1b: implicated via orthology, IEA based on ANKRD1 (Hsa)
- apoea: implicated via orthology, IEA based on APOE (Hsa)
- apoeb: implicated via orthology, IEA based on APOE (Hsa)
- axin2: marker via orthology, IEA based on Axin2 (Rno)
- bag3: implicated, TAS (xu083) PMID:31492659
- baxa: marker via orthology, IEA based on Bax (Rno)
- bcl2a: marker via orthology, IEA based on Bcl2 (Rno)
- bcl2l1: marker via orthology, IEA based on Bcl2l1 (Rno)
- cacnb4a: implicated via orthology, IEA based on CACNB4 (Hsa)
- cacnb4b: implicated via orthology, IEA based on CACNB4 (Hsa)
- cacng8a (calcium voltage-gated channel auxiliary subunit gamma 8a): marker via orthology, IEA based on CACNG8 (Hsa)
- cacng8b: marker via orthology, IEA based on CACNG8 (Hsa)
- camk2d1: implicated via orthology, IEA based on Camk2d (Rno)
- camk2d2: implicated via orthology, IEA based on Camk2d (Rno)
- cap2: implicated via orthology, IEA based on CAP2 (Hsa), Cap2 (Mmu)
- casp3a: marker via orthology, IEA based on Casp3 (Rno)
- casp3b: marker via orthology, IEA based on Casp3 (Rno)
- casp8 (caspase 8, apoptosis-related cysteine peptidase): marker via orthology, IEA based on Casp8 (Rno)
- cat: marker via orthology, IEA based on CAT (Hsa)
- cd40: marker via orthology, IEA based on CD40 (Hsa)
- cdk8 (cyclin dependent kinase 8): implicated via orthology, IEA based on CDK8 (Hsa)
- celf3a: implicated via orthology, IEA based on bru3 (Dme)
- celf4: implicated via orthology, IEA based on CELF4 (Hsa), bru3 (Dme)
- celf5a: implicated via orthology, IEA based on bru3 (Dme)
- celf5b: implicated via orthology, IEA based on bru3 (Dme)
- celf6: implicated via orthology, IEA based on bru3 (Dme)
- cenpf: implicated via orthology, IEA based on Cenpf (Mmu)
- col15a1a: implicated via orthology, IEA based on Mp (Dme)
- col15a1b: implicated via orthology, IEA based on Mp (Dme)
- col16a1: marker via orthology, IEA based on COL16A1 (Hsa)
- col18a1a: implicated via orthology, IEA based on Mp (Dme)
- col18a1b: implicated via orthology, IEA based on Mp (Dme)
- col1a2: marker via orthology, IEA based on COL1A2 (Hsa)
- col21a1: marker via orthology, IEA based on COL21A1 (Hsa)
- col23a1a: marker via orthology, IEA based on COL23A1 (Hsa)
- col4a5 (collagen type IV alpha 5 chain): marker via orthology, IEA based on COL4A5 (Hsa)
- col8a1a (collagen, type VIII, alpha 1a): marker via orthology, IEA based on COL8A1 (Hsa)
- col8a1b: marker via orthology, IEA based on COL8A1 (Hsa)
- col9a1a: marker via orthology, IEA based on COL9A1 (Hsa)
- col9a1b: marker via orthology, IEA based on COL9A1 (Hsa)
- cox7a1: implicated via orthology, IEA based on Cox7a1 (Mmu)
- creb1a (cAMP responsive element binding protein 1a): implicated via orthology, IEA based on CREB1 (Hsa)
- creb1b: implicated via orthology, IEA based on CREB1 (Hsa)
- cs: implicated via orthology, IEA based on CS (Hsa)
- csrp3: implicated via orthology, IEA based on CSRP3 (Hsa)
- ctsla: implicated via orthology, IEA based on Ctsl (Mmu)
- ctslb: implicated via orthology, IEA based on Ctsl (Mmu)
- ctslb.4: implicated via orthology, IEA based on Ctsl (Mmu)
- cxcr3.1 (C-X-C motif chemokine receptor 3, tandem duplicate 1): implicated via orthology, IEA based on Cxcr3 (Rno)
- cxcr3.3: implicated via orthology, IEA based on Cxcr3 (Rno)
- cyp1a: marker via orthology, IEA based on CYP1A1 (Hsa)
- cyp2y3: marker via orthology, IEA based on CYP2C19 (Hsa)
- dag1 (dystroglycan 1): implicated via orthology, IEA based on Dag1 (Mmu)
- desma: marker via orthology, IEA based on DES (Hsa)
- desmb (desmin b): marker via orthology, IEA based on DES (Hsa)
- dicer1: implicated via orthology, IEA based on Dicer1 (Mmu)
- dla: implicated via orthology, IEA based on Delta (Dme)
- dlb: implicated via orthology, IEA based on Delta (Dme)
- dlc: implicated via orthology, IEA based on Delta (Dme)
- dld: implicated via orthology, IEA based on Delta (Dme)
- dll4: implicated via orthology, IEA based on Delta (Dme)
- dmd: marker via orthology, IEA based on DMD (Hsa) | implicated via orthology, IEA based on DMD (Hsa)
- dner: implicated via orthology, IEA based on wry (Dme)
- dnm1l: implicated via orthology, IEA based on Dnm1l (Mmu)
- dsc2l: marker via orthology, IEA based on Dsc2 (Rno)
- dsg2.1: marker via orthology, IEA based on Dsg2 (Rno) | implicated via orthology, IEA based on DSG2 (Hsa)
- dsg2l: implicated via orthology, IEA based on DSG2 (Hsa) | marker via orthology, IEA based on Dsg2 (Rno)
- dspa: implicated via orthology, IEA based on DSP (Hsa)
- dspb: implicated via orthology, IEA based on DSP (Hsa)
- dyrk1aa (dual-specificity tyrosine-(Y)-phosphorylation regulated kinase 1A, a): implicated via orthology, IEA based on Dyrk1a (Rno)
- dyrk1ab: implicated via orthology, IEA based on Dyrk1a (Rno)
- ece1: marker via orthology, IEA based on ECE1 (Hsa)
- edn1: marker via orthology, IEA based on EDN1 (Hsa)
- eef1a1a: implicated via orthology, IEA based on TEF2 (Sce)
- eef1a1l1: implicated via orthology, IEA based on TEF2 (Sce)
- eef1a1l2: implicated via orthology, IEA based on TEF2 (Sce)
- eef1a1l3: implicated via orthology, IEA based on TEF2 (Sce)
- eef1a2: implicated via orthology, IEA based on TEF2 (Sce)
- egfra: implicated via orthology, IEA based on EGFR (Hsa), Egfr (Rno)
- egfrb: implicated via orthology, IEA based on EGFR (Hsa)
- emd: implicated via orthology, IEA based on EMD (Hsa)
- erbb2: implicated via orthology, IEA based on Erbb2 (Mmu) | marker via orthology, IEA based on ERBB2 (Hsa)
- esrrb: implicated via orthology, IEA based on Esrrb (Mmu)
- eya4: implicated via orthology, IEA based on EYA4 (Hsa)
- fads2 (fatty acid desaturase 2): marker via orthology, IEA based on FADS2 (Hsa)
- fas: marker via orthology, IEA based on Fas (Rno)
- fkrp: implicated via orthology, IEA based on FKRP (Hsa)
- flii: implicated via orthology, IEA based on FLII (Hsa)
- gata5: implicated via orthology, IEA based on GATA5 (Hsa)
- gch1: marker via orthology, IEA based on GCH1 (Hsa)
- gch2: marker via orthology, IEA based on GCH1 (Hsa)
- gdf3: marker via orthology, IEA based on GDF1 (Hsa)
- get3: implicated via orthology, IEA based on GET3 (Hsa)
- gja1a (gap junction protein alpha 1a): marker via orthology, IEA based on GJA1 (Hsa)
- gja1b: marker via orthology, IEA based on GJA1 (Hsa), Gja1 (Rno)
- gnaq: implicated via orthology, IEA based on Gnaq (Mmu)
- gpx1a: implicated via orthology, IEA based on GPX1 (Hsa)
- gpx1b: implicated via orthology, IEA based on GPX1 (Hsa)
- hbegfa: implicated via orthology, IEA based on HBEGF (Hsa)
- hbegfb: implicated via orthology, IEA based on HBEGF (Hsa)
- hopx (HOP homeobox): marker via orthology, IEA based on HOPX (Hsa)
- hp: marker via orthology, IEA based on HP (Hsa)
- icam3 (intercellular adhesion molecule 3): implicated, TAS (as31Gt) PMID:29777134
- igf1: implicated via orthology, IEA based on IGF1 (Hsa)
- il10: marker via orthology, IEA based on Il10 (Rno)
- il13ra2: marker via orthology, IEA based on IL13RA2 (Hsa)
- ilk: implicated via orthology, IEA based on Ilk (Mmu)
- irf4a: marker via orthology, IEA based on IRF4 (Hsa)
- irf4b: marker via orthology, IEA based on IRF4 (Hsa)
- irf4l (interferon regulatory factor 4 like): marker via orthology, IEA based on IRF4 (Hsa)
- irx5a: marker via orthology, IEA based on IRX5 (Hsa)
- irx5b: marker via orthology, IEA based on IRX5 (Hsa)
- isl1a: implicated via orthology, IEA based on ISL1 (Hsa)
- isl1b (ISL LIM homeobox 1b): implicated via orthology, IEA based on ISL1 (Hsa)
- itpr1a: implicated via orthology, IEA based on ITPR1 (Hsa)
- itpr1b: implicated via orthology, IEA based on ITPR1 (Hsa)
- jag1a: implicated via orthology, IEA based on Ser (Dme)
- jag1b: implicated via orthology, IEA based on Ser (Dme)
- jag2a: implicated via orthology, IEA based on Ser (Dme)
- jag2b: implicated via orthology, IEA based on Ser (Dme)
- ldb3a: implicated via orthology, IEA based on LDB3 (Hsa)
- ldb3b (LIM domain binding 3b): implicated via orthology, IEA based on LDB3 (Hsa)
- lepr (leptin receptor): implicated via orthology, IEA based on LEPR (Hsa)
- lmna: implicated via orthology, IEA based on LMNA (Hsa)
- lmod2a: implicated via orthology, IEA based on Lmod2 (Mmu)
- lmod2b: implicated, TAS PMID:42428299 | implicated via orthology, IEA based on Lmod2 (Mmu)
- lrrc10: implicated via orthology, IEA based on Lrrc10 (Mmu)
- map3k7: marker via orthology, IEA based on MAP3K7 (Hsa)
- mbnl1: implicated via orthology, IEA based on mbl (Dme)
- mbnl2: implicated via orthology, IEA based on mbl (Dme)
- mbnl3: implicated via orthology, IEA based on mbl (Dme)
- mdm4: implicated via orthology, IEA based on Mdm4 (Mmu)
- med1: implicated via orthology, IEA based on Med1 (Mmu)
- mef2aa: implicated via orthology, IEA based on MEF2A (Hsa)
- mef2ab (myocyte enhancer factor 2ab): implicated via orthology, IEA based on MEF2A (Hsa)
- mhc1uba: implicated via orthology, IEA based on HFE (Hsa)
- mhc1uma: implicated via orthology, IEA based on HFE (Hsa)
- mhc1zba: implicated via orthology, IEA based on HFE (Hsa)
- mhc1zca: implicated via orthology, IEA based on HFE (Hsa)
- mhc1zda: implicated via orthology, IEA based on HFE (Hsa)
- mhc1zea (major histocompatibility complex class I ZEA): implicated via orthology, IEA based on HFE (Hsa)
- mhc1zfa: implicated via orthology, IEA based on HFE (Hsa)
- mhc1zja: implicated via orthology, IEA based on HFE (Hsa)
- mhc2d8.45b1: implicated via orthology, IEA based on HLA-DQB1 (Hsa)
- mhc2dab: implicated via orthology, IEA based on HLA-DQB1 (Hsa)
- mhc2dbb: implicated via orthology, IEA based on HLA-DQB1 (Hsa)
- mhc2dcb: implicated via orthology, IEA based on HLA-DQB1 (Hsa)
- mhc2dgb: implicated via orthology, IEA based on HLA-DQB1 (Hsa)
- mmp14a: marker via orthology, IEA based on MMP14 (Hsa)
- mmp14b: marker via orthology, IEA based on MMP14 (Hsa)
- mmp2: marker via orthology, IEA based on MMP2 (Hsa)
- mrps12: implicated via orthology, IEA based on MRPS12 (Sce)
- mtch2: implicated via orthology, IEA based on Mtch (Dme)
- mtif3: implicated via orthology, IEA based on Mtif3 (Mmu)
- mtpn: marker via orthology, IEA based on MTPN (Hsa)
- myh6: implicated via orthology, IEA based on Mhc (Dme), Myh6 (Mmu)
- myh7: implicated via orthology, IEA based on Mhc (Dme), Myh6 (Mmu); IEA based on MYH7 (Hsa)
- myh7l: implicated via orthology, IEA based on Mhc (Dme); IEA based on MYH7 (Hsa)
- myhb: implicated via orthology, IEA based on Mhc (Dme)
- myhc4: implicated via orthology, IEA based on Mhc (Dme)
- myhz1.1: implicated via orthology, IEA based on Mhc (Dme)
- myhz1.1l: implicated via orthology, IEA based on Mhc (Dme)
- myhz1.2: implicated via orthology, IEA based on Mhc (Dme)
- myhz1.3: implicated via orthology, IEA based on Mhc (Dme)
- myhz2: implicated via orthology, IEA based on Mhc (Dme)
- myl2a: implicated via orthology, IEA based on MYL2 (Hsa)
- myl2b: implicated via orthology, IEA based on MYL2 (Hsa)
- myocd: marker via orthology, IEA based on MYOCD (Hsa) | implicated via orthology, IEA based on Myocd (Mmu)
- myzap: implicated via orthology, IEA based on MYZAP (Hsa)
- ncoa6 (nuclear receptor coactivator 6): implicated via orthology, IEA based on Ncoa6 (Mmu)
- nebl: implicated via orthology, IEA based on NEBL (Hsa)
- nexn: implicated via orthology, IEA based on NEXN (Hsa)
- nfatc4: implicated via orthology, IEA based on NFATC4 (Hsa)
- nos2a: marker via orthology, IEA based on NOS2 (Hsa)
- nos2b: marker via orthology, IEA based on NOS2 (Hsa)
- nppa: marker via orthology, IEA based on NPPA (Hsa)
- nppb: marker via orthology, IEA based on NPPB (Hsa)
- nr2f2: implicated via orthology, IEA based on Nr2f2 (Mmu)
- nrap: implicated via orthology, IEA based on NRAP (Hsa)
- obscna: marker via orthology, IEA based on OBSCN (Hsa)
- obscnb: marker via orthology, IEA based on OBSCN (Hsa)
- ogdha: implicated via orthology, IEA based on Ogdh1 (Dme)
- orai1b: implicated via orthology, IEA based on Orai (Dme)
- orai2: implicated via orthology, IEA based on Orai (Dme)
- pde9aa: marker via orthology, IEA based on PDE9A (Hsa)
- pde9ab: marker via orthology, IEA based on PDE9A (Hsa)
- pde9ac: marker via orthology, IEA based on PDE9A (Hsa)
- pdlim5a: implicated via orthology, IEA based on Pdlim5 (Mmu)
- pdlim5b: implicated via orthology, IEA based on Pdlim5 (Mmu)
- phc1: implicated via orthology, IEA based on Phc1 (Mmu)
- pln1: implicated, TAS (hu10742) PMID:34887420
- popdc2: implicated via orthology, IEA based on POPDC2 (Hsa)
- ppa1a: implicated via orthology, IEA based on PPA2 (Sce)
- ppargc1a: implicated via orthology, IEA based on Ppargc1a (Rno)
- ppcdc: implicated via orthology, IEA based on CAB3 (Sce), SIS2 (Sce), VHS3 (Sce)
- ppcs: implicated via orthology, IEA based on CAB2 (Sce), Ppcs (Dme)
- ppp3ca: implicated via orthology, IEA based on Ppp3ca (Mmu)
- ppp3cb: implicated via orthology, IEA based on Ppp3ca (Mmu)
- ppp3r1a: implicated via orthology, IEA based on PPP3R1 (Hsa), Ppp3r1 (Mmu)
- ppp3r1b: implicated via orthology, IEA based on PPP3R1 (Hsa), Ppp3r1 (Mmu)
- prkcaa: implicated via orthology, IEA based on PRKCA (Hsa)
- prkcab: implicated via orthology, IEA based on PRKCA (Hsa)
- prkcba: implicated via orthology, IEA based on PRKCB (Hsa)
- prkcbb: implicated via orthology, IEA based on PRKCB (Hsa)
- prox1a: implicated via orthology, IEA based on Prox1 (Mmu)
- psen1: implicated via orthology, IEA based on Psn (Dme)
- psen2: implicated via orthology, IEA based on Psn (Dme)
- ptger4a: implicated via orthology, IEA based on Ptger4 (Mmu)
- ptger4b: implicated via orthology, IEA based on Ptger4 (Mmu)
- ptger4c: implicated via orthology, IEA based on Ptger4 (Mmu)
- ptpn11a: implicated via orthology, IEA based on Ptpn11 (Mmu)
- rab1aa: implicated via orthology, IEA based on Rab1a (Mmu)
- rab1ab: implicated via orthology, IEA based on Rab1a (Mmu)
- ranbp1: marker via orthology, IEA based on RANBP1 (Hsa)
- raraa: implicated via orthology, IEA based on RARA (Hsa)
- rarab: implicated via orthology, IEA based on RARA (Hsa)
- rbfox1: marker via orthology, IEA based on RBFOX1 (Hsa)
- rbm20: implicated via orthology, IEA based on RBM20 (Hsa)
- rbm24a: implicated via orthology, IEA based on Rbm24 (Mmu)
- rbm24b: implicated via orthology, IEA based on Rbm24 (Mmu)
- rbp4: marker via orthology, IEA based on RBP4 (Hsa)
- rbpja (recombination signal binding protein for immunoglobulin kappa J region a): implicated via orthology, IEA based on RBPJ (Hsa)
- rbpjb: implicated via orthology, IEA based on RBPJ (Hsa)
- rps6kb1a: marker via orthology, IEA based on Rps6kb1 (Rno)
- rps6kb1b: marker via orthology, IEA based on Rps6kb1 (Rno)
- rragca: implicated via orthology, IEA based on RRAGC (Hsa)
- rragcb (Ras-related GTP binding Cb): implicated via orthology, IEA based on RRAGC (Hsa)
- rtf1 (RTF1 homolog, Paf1/RNA polymerase II complex component): implicated via orthology, IEA based on Rtf1 (Mmu)
- rxraa: implicated via orthology, IEA based on Rxra (Mmu)
- rxrab: implicated via orthology, IEA based on Rxra (Mmu)
- s100b: marker via orthology, IEA based on S100B (Hsa)
- sdhaf4: implicated via orthology, IEA based on Sdhaf4 (Mmu)
- sgcd: implicated via orthology, IEA based on SGCD (Hsa)
- si:dkey-239j18.2: implicated via orthology, IEA based on Ctsl (Mmu)
- si:dkeyp-115e12.6: implicated via orthology, IEA based on Cenpf (Mmu)
- si:zfos-411a11.2: marker via orthology, IEA based on CYP2C19 (Hsa)
- smyhc1: implicated via orthology, IEA based on Mhc (Dme), Myh6 (Mmu); IEA based on MYH7 (Hsa)
- smyhc2: implicated via orthology, IEA based on Mhc (Dme), Myh6 (Mmu); IEA based on MYH7 (Hsa)
- smyhc3: implicated via orthology, IEA based on Mhc (Dme), Myh6 (Mmu); IEA based on MYH7 (Hsa)
- snai1a: implicated via orthology, IEA based on Snai1 (Mmu)
- snai1b (snail family zinc finger 1b): implicated via orthology, IEA based on Snai1 (Mmu)
- sod2: implicated via orthology, IEA based on SOD2 (Hsa), Sod2 (Mmu)
- sp4 (sp4 transcription factor): implicated via orthology, IEA based on SP4 (Hsa)
- srfa: implicated via orthology, IEA based on Srf (Mmu)
- srfb: implicated via orthology, IEA based on Srf (Mmu)
- stim1a (stromal interaction molecule 1a): implicated via orthology, IEA based on Stim (Dme)
- tafazzin: implicated via orthology, IEA based on TAFAZZIN (Hsa)
- tbx20: implicated via orthology, IEA based on Tbx20 (Mmu)
- tbx21 (T-box transcription factor 21): marker via orthology, IEA based on TBX21 (Hsa)
- tfap2a (transcription factor AP-2 alpha): marker via orthology, IEA based on TFAP2A (Hsa)
- tgfbr2a: implicated via orthology, IEA based on TGFBR2 (Hsa)
- tgfbr2b: implicated via orthology, IEA based on TGFBR2 (Hsa)
- tmod1: implicated via orthology, IEA based on Tmod1 (Mmu)
- tnfa (tumor necrosis factor a (TNF superfamily, member 2)): marker via orthology, IEA based on TNF (Hsa) | implicated via orthology, IEA based on Tnf (Mmu)
- tnfb: marker via orthology, IEA based on TNF (Hsa) | implicated via orthology, IEA based on Tnf (Mmu)
- tnni1a: implicated via orthology, IEA based on wupA (Dme)
- tnni1b: implicated via orthology, IEA based on wupA (Dme)
- tnni1c: implicated via orthology, IEA based on wupA (Dme)
- tnni1d: implicated via orthology, IEA based on wupA (Dme)
- tnni2a.1: implicated via orthology, IEA based on TNNI3 (Hsa), Tnni3 (Rno), wupA (Dme)
- tnni2a.2: implicated via orthology, IEA based on TNNI3 (Hsa), Tnni3 (Rno), wupA (Dme)
- tnni2a.3: implicated via orthology, IEA based on TNNI3 (Hsa), Tnni3 (Rno), wupA (Dme)
- tnni2a.4: implicated via orthology, IEA based on TNNI3 (Hsa), Tnni3 (Rno), wupA (Dme)
- tnni2b.1: implicated via orthology, IEA based on TNNI3 (Hsa), Tnni3 (Rno), wupA (Dme)
- tnni2b.2: implicated via orthology, IEA based on TNNI3 (Hsa), Tnni3 (Rno), wupA (Dme)
- tnni3k: implicated via orthology, IEA based on TNNI3K (Hsa)
- tnni4b.2: implicated via orthology, IEA based on wupA (Dme)
- tnni4b.3 (troponin I4b, tandem duplicate 3): implicated via orthology, IEA based on wupA (Dme)
- tnnt2a: implicated via orthology, IEA based on TNNT2 (Hsa)
- tnnt2b: implicated via orthology, IEA based on TNNT2 (Hsa)
- tnnt2c: implicated via orthology, IEA based on TNNT2 (Hsa)
- tp53: marker via orthology, IEA based on Tp53 (Rno)
- tpm1: implicated via orthology, IEA based on Tm2 (Dme)
- tpm2: implicated via orthology, IEA based on Tm2 (Dme)
- tpm3: implicated via orthology, IEA based on Tm2 (Dme)
- tpm4a: implicated via orthology, IEA based on Tm2 (Dme)
- tpm4b: implicated via orthology, IEA based on Tm2 (Dme)
- tpma: implicated via orthology, IEA based on Tm2 (Dme)
- trdn: marker via orthology, IEA based on TRDN (Hsa)
- trpa1a: implicated via orthology, IEA based on Trpa1 (Rno)
- trpa1b: implicated via orthology, IEA based on Trpa1 (Rno)
- ttn.1: implicated via orthology, IEA based on TTN (Hsa)
- ttn.2: implicated, TAS (vcc14) PMID:30354343 | implicated via orthology, IEA based on TTN (Hsa)
- txna: marker via orthology, IEA based on TXN (Hsa)
- txnb: marker via orthology, IEA based on TXN (Hsa)
- ube2ia: marker via orthology, IEA based on UBE2I (Hsa)
- ube2ib: marker via orthology, IEA based on UBE2I (Hsa)
- ucn1: marker via orthology, IEA based on UCN (Hsa)
- vcla: implicated via orthology, IEA based on VCL (Hsa)
- vclb: implicated via orthology, IEA based on VCL (Hsa)
- vezf1a: implicated via orthology, IEA based on VEZF1 (Hsa)
- vezf1b: implicated via orthology, IEA based on VEZF1 (Hsa)
- wu:fc13h05: implicated via orthology, IEA based on 3425401B19Rik (Mmu)
- zgc:153993: marker via orthology, IEA based on Bax (Rno)
- zgc:174153: implicated via orthology, IEA based on Ctsl (Mmu)
- zgc:174154: implicated via orthology, IEA based on Ctsl (Mmu)
- zgc:174855: implicated via orthology, IEA based on Ctsl (Mmu)

Further genes annotated to more specific terms (41):
- lmnb2 (lamin B2)
- bag5 (BAG cochaperone 5)
- trpc5b (transient receptor potential cation channel, subfamily C, member 5b)
- tcap (titin-cap (telethonin))
- raf1a (Raf-1 proto-oncogene, serine/threonine kinase a)
- ryr2b (ryanodine receptor 2b (cardiac))
- si:busm1-194e12.8 (si:busm1-194e12.8)
- cryaba (crystallin, alpha B, a)
- dot1l (DOT1 like histone lysine methyltransferase)
- lmnl3 (lamin L3)
- cyp11c1 (cytochrome P450, family 11, subfamily C, polypeptide 1)
- zmp:0000000930 (zmp:0000000930)
- lmnb1 (lamin B1)
- raf1b (Raf-1 proto-oncogene, serine/threonine kinase b)
- lama4 (laminin subunit alpha 4)
- ryr2a (ryanodine receptor 2a (cardiac))
- adrb3b (adrenoceptor beta 3b)
- zgc:123107 (zgc:123107)
- adrb3a (adrenoceptor beta 3a)
- actn2a (actinin, alpha 2a)
- jph2 (junctophilin 2)
- stat3 (signal transducer and activator of transcription 3 (acute-phase response factor))
- gatad1 (GATA zinc finger domain containing 1)
- prdm16 (PR domain containing 16)
- actn2b (actinin, alpha 2b)
- dnajc19 (DnaJ heat shock protein family (Hsp40) member C19)
- tnnc1b (troponin C type 1b (slow))
- mybpc3 (myosin binding protein C3)
- trpc5a (transient receptor potential cation channel, subfamily C, member 5a)
- mhc2dga (major histocompatibility complex class II DGA gene)
- slc25a4 (solute carrier family 25 member 4)
- mhc2daa (major histocompatibility complex class II DAA gene)
- cryabb (crystallin, alpha B, b)
- sdha (succinate dehydrogenase complex, subunit A, flavoprotein (Fp))
- tnnc1a (troponin C type 1a (slow))
- mypn (myopalladin)
- fktn (fukutin)
- acta1b (actin alpha 1, skeletal muscle b)
- scn5lab (sodium channel, voltage gated, type V-like, alpha b)
- tnnt2e (troponin T2e, cardiac)
- aifm1 (apoptosis inducing factor mitochondria associated 1)

Identifier: DOID:12930
Synonyms: congestive cardiomyopathies; congestive cardiomyopathy; dilated cardiomyopathies; LEFT VENTRICULAR DILATATION
Parent terms: is a intrinsic cardiomyopathy; is a Cardiomegaly
Child terms with annotated genes: dilated cardiomyopathy 3C (1); catecholaminergic polymorphic ventricular tachycardia 1 (2); dilated cardiomyopathy 2C (1); dilated cardiomyopathy 2E (1); dilated cardiomyopathy 2F (1); dilated cardiomyopathy 2G (2); Carvajal syndrome (2); 3-methylglutaconic aciduria type 5 (1); hypertrophic cardiomyopathy 25 (2); dilated cardiomyopathy 1C (2); dilated cardiomyopathy 1CC (1); dilated cardiomyopathy 1A (5); dilated cardiomyopathy 1D (4); dilated cardiomyopathy 1V (1); dilated cardiomyopathy 1AA (2); dilated cardiomyopathy 1H (18); dilated cardiomyopathy 1G (2); dilated cardiomyopathy 1I (2); dilated cardiomyopathy 1NN (2); dilated cardiomyopathy 1E (1); dilated cardiomyopathy 1Z (2); dilated cardiomyopathy 1GG (1); dilated cardiomyopathy 1L (1); dilated cardiomyopathy 1JJ (1); dilated cardiomyopathy 1P (1); dilated cardiomyopathy 1J (1); dilated cardiomyopathy 2B (1); dilated cardiomyopathy 1B (1); dilated cardiomyopathy 1X (1); dilated cardiomyopathy 1KK (1); dilated cardiomyopathy 1W (2); dilated cardiomyopathy 1DD (1); dilated cardiomyopathy 1HH (1); dilated cardiomyopathy 1M (1); dilated cardiomyopathy 1II (2); dilated cardiomyopathy 1O (1); dilated cardiomyopathy 1EE (5); dilated cardiomyopathy 1S (13); dilated cardiomyopathy 1U (1); dilated cardiomyopathy 1R (4); dilated cardiomyopathy 1Y (2); dilated cardiomyopathy 1BB (2); dilated cardiomyopathy 1FF (6); dilated cardiomyopathy 2A (6); dilated cardiomyopathy 3B (1); dilated cardiomyopathy-hypergonadotropic hypogonadism syndrome (1); Dilated Cardiomyopathy with Left Ventricular Noncompaction (2); peripartum cardiomyopathy (1)
